spinal cord motor neuron cell fate specification
Gallus gallus, Gene Ontology annotations

The process in which a cell becomes capable of differentiating autonomously into a motor neuron in an environment that is neutral with respect to the developmental pathway.

Identifier: GO:0021520
Parent terms: is a neuron fate specification; part of spinal cord motor neuron differentiation
Aspect: biological process
Evidence codes: IBA biological aspect of ancestor; IEA electronic annotation

Genes annotated directly (3):
- LMO4 (LIM domain only 4): involved in, IBA
- MNR2 (homeodomain protein): involved in, IEA
- MNX1 (motor neuron and pancreas homeobox 1): involved in, IEA; IBA
